# fatty acid oxidation

Organism: Canis lupus familiaris
Source: Gene Ontology annotations
Aspect: biological process
Evidence codes: IBA biological aspect of ancestor; IEA electronic annotation

The removal of one or more electrons from a fatty acid, with or without the concomitant removal of a proton or protons, by reaction with an electron-accepting substance, by addition of oxygen or by removal of hydrogen.

Genes annotated directly (4):
- LOC609026 (C1q and TNF related 9): involved in, IBA
- ALOX12 (arachidonate 12-lipoxygenase, 12S type): involved in, IEA
- CYP4B1 (cytochrome P450 family 4 subfamily B member 1): involved in, IEA
- HAO2 (hydroxyacid oxidase 2): involved in, IEA

Further genes annotated to more specific terms (50):
- A0A8I3NXQ5
- ABCD1 (ATP binding cassette subfamily D member 1)
- ABCD2 (ATP binding cassette subfamily D member 2)
- ABCD3 (ATP binding cassette subfamily D member 3)
- ABCD4 (ATP binding cassette subfamily D member 4)
- ACAA1 (acetyl-CoA acyltransferase 1)
- ACAA2 (acetyl-CoA acyltransferase 2)
- ACAD11 (acyl-CoA dehydrogenase family member 11)
- ACADL (acyl-CoA dehydrogenase long chain)
- ACADM (acyl-CoA dehydrogenase medium chain)
- ACADS (acyl-CoA dehydrogenase short chain)
- ACADVL (acyl-CoA dehydrogenase very long chain)
- ACAT1 (acetyl-CoA acetyltransferase 1)
- ACOX1 (acyl-CoA oxidase 1)
- ACOX2 (acyl-CoA oxidase 2)
- ACOX3 (acyl-CoA oxidase 3, pristanoyl)
- ACOXL (acyl-CoA oxidase like)
- ADH4 (alcohol dehydrogenase 4 (class II), pi polypeptide)
- AUH (AU RNA binding methylglutaconyl-CoA hydratase)
- BDH2 (3-hydroxybutyrate dehydrogenase 2)
- CPT1A (carnitine palmitoyltransferase 1A)
- CPT1B (carnitine palmitoyltransferase 1B)
- CPT1C (carnitine palmitoyltransferase 1C)
- CPT2 (carnitine palmitoyltransferase 2)
- CROT (carnitine O-octanoyltransferase)
- CYP4V2 (cytochrome P450 family 4 subfamily V member 2)
- DECR1 (2,4-dienoyl-CoA reductase 1)
- ECHDC1 (ethylmalonyl-CoA decarboxylase 1)
- ECHDC2 (enoyl-CoA hydratase domain containing 2)
- ECHS1 (enoyl-CoA hydratase, short chain 1)
- ECI1 (enoyl-CoA delta isomerase 1)
- ECI2 (enoyl-CoA delta isomerase 2)
- EHHADH (enoyl-CoA hydratase and 3-hydroxyacyl CoA dehydrogenase)
- ETFA (electron transfer flavoprotein subunit alpha)
- ETFB (electron transfer flavoprotein subunit beta)
- ETFDH (electron transfer flavoprotein dehydrogenase)
- GCDH (glutaryl-CoA dehydrogenase)
- HACL1 (2-hydroxyacyl-CoA lyase 1)
- HADH (hydroxyacyl-CoA dehydrogenase)
- HADHA (hydroxyacyl-CoA dehydrogenase trifunctional multienzyme complex subunit alpha)
- HADHB (hydroxyacyl-CoA dehydrogenase trifunctional multienzyme complex subunit beta)
- HAO1 (hydroxyacid oxidase 1)
- HSD17B10 (hydroxysteroid 17-beta dehydrogenase 10)
- HSD17B4 (hydroxysteroid 17-beta dehydrogenase 4)
- LOC119869278 (lysosomal cobalamin transporter ABCD4)
- LOC481043 (trifunctional enzyme subunit beta, mitochondrial-like)
- MTLN (mitoregulin)
- PEX2 (peroxisomal biogenesis factor 2)
- PHYH
- SLC25A17 (solute carrier family 25 member 17)

Identifier: GO:0019395
Parent terms: is a fatty acid metabolic process; is a lipid oxidation
Child terms with annotated genes: fatty acid alpha-oxidation (4); fatty acid beta-oxidation (45); fatty acid omega-oxidation (2)
